# hsa circ 0100181

Organism: Homo sapiens
Source: miEAA, NPInter mature

microRNAs (2):
- hsa-miR-153-5p
- hsa-miR-183-3p
